type II oncostatin-M receptor complex
Gallus gallus, Gene Ontology annotations

A heterodimeric receptor for the cytokine LIF (leukemia inhibitory factor). In humans the receptor complex is made up of the gene products gp130 and LIFR.

Identifier: GO:0140370
Synonyms: leukemia inhibitory factor receptor complex
Parent terms: is a plasma membrane signaling receptor complex
Aspect: cellular component
Evidence codes: IEA electronic annotation

Genes annotated directly (2):
- IL6ST (interleukin 6 signal transducer): part of, IEA
- LIFR (LIF receptor subunit alpha): part of, IEA
